negative regulation of DNA replication
Homo sapiens, Harmonizome dataset GO Biological Process Annotations 2023

Any process that stops, prevents, or reduces the frequency, rate or extent of DNA replication. (Gene Ontology, GO_0008156)

Link: http://amigo.geneontology.org/amigo/term/GO_0008156
Set type: biological process
Association: gene-biological process associations from curated gene annotations
Measurement: association by literature curation

Genes (16):
- RAD17 (RAD17 checkpoint clamp loader component)
- TERF1 (telomeric repeat binding factor 1)
- WAPL (WAPL cohesin release factor)
- TSPYL2 (TSPY like 2)
- SLFN11 (schlafen family member 11)
- PDS5A (PDS5 cohesin associated factor A)
- CDT1 (chromatin licensing and DNA replication factor 1)
- GMNC (geminin coiled-coil domain containing)
- CDC6 (cell division cycle 6)
- GTPBP4 (GTP binding protein 4)
- S100A11 (S100 calcium binding protein A11)
- ATR (ATR checkpoint kinase)
- GDF2 (growth differentiation factor 2)
- GMNN (geminin DNA replication inhibitor)
- MCIDAS (multiciliate differentiation and DNA synthesis associated cell cycle protein)
- ENPP7 (ectonucleotide pyrophosphatase/phosphodiesterase 7)
